microRNA set: Ttn
Species: Mus musculus
Database: miEAA, miRTarBase mature

microRNAs (4):
- mmu-miR-501-5p
- mmu-miR-363-5p
- mmu-miR-590-3p
- mmu-miR-5107-5p
